response to nicotine (GO:0035094)
Homo sapiens, miEAA, GO Annotations indirect mature

microRNAs (284):
hsa-miR-125a-5p, hsa-miR-206, hsa-miR-4685-3p, hsa-miR-9-5p, hsa-miR-4286, hsa-miR-3150b-3p, hsa-miR-5190, hsa-miR-136-5p, hsa-miR-6857-5p, hsa-miR-28-5p, hsa-miR-1268b, hsa-miR-4433a-3p, hsa-miR-96-5p, hsa-miR-7-5p, hsa-miR-130a-3p, hsa-miR-4324, hsa-miR-3605-5p, hsa-miR-6869-5p, hsa-miR-3927-5p, hsa-miR-6888-5p, hsa-miR-6720-5p, hsa-miR-4784, hsa-miR-6758-5p, hsa-miR-6862-5p, hsa-miR-197-3p,
hsa-miR-30c-2-3p, hsa-miR-1268a, hsa-miR-5590-3p, hsa-miR-6856-5p, hsa-miR-3612, hsa-miR-200b-3p, hsa-miR-3614-3p, hsa-miR-5693, hsa-miR-6817-3p, hsa-miR-4297, hsa-miR-4795-5p, hsa-miR-129-5p, hsa-miR-4691-3p, hsa-miR-448, hsa-miR-6894-5p, hsa-miR-504-3p, hsa-miR-4492, hsa-miR-4295, hsa-miR-3927-3p, hsa-miR-16-1-3p, hsa-miR-184, hsa-miR-499a-3p, hsa-miR-487a-3p, hsa-miR-4692, hsa-miR-7113-3p,
hsa-miR-8085, hsa-miR-18b-3p, hsa-miR-204-5p, hsa-miR-6777-3p, hsa-miR-19b-3p, hsa-miR-519a-3p, hsa-miR-6791-5p, hsa-miR-4770, hsa-miR-550a-3p, hsa-miR-4443, hsa-miR-5001-5p, hsa-miR-7110-3p, hsa-miR-769-5p, hsa-miR-6853-5p, hsa-miR-143-3p, hsa-miR-211-5p, hsa-miR-449b-3p, hsa-miR-181b-5p, hsa-miR-329-3p, hsa-miR-128-3p, hsa-miR-4725-3p, hsa-miR-766-3p, hsa-miR-5698, hsa-miR-1291, hsa-miR-584-5p,
hsa-miR-5581-5p, hsa-miR-92b-3p, hsa-miR-4708-5p, hsa-miR-6867-3p, hsa-miR-365a-3p, hsa-miR-5003-5p, hsa-miR-4252, hsa-miR-200c-3p, hsa-miR-196b-5p, hsa-miR-142-5p, hsa-miR-4292, hsa-miR-218-5p, hsa-miR-216a-3p, hsa-miR-4689, hsa-miR-130b-3p, hsa-miR-375-3p, hsa-miR-185-3p, hsa-miR-214-3p, hsa-miR-3157-3p, hsa-miR-6831-5p, hsa-miR-3667-3p, hsa-miR-4253, hsa-miR-3609, hsa-miR-224-5p, hsa-miR-4287,
hsa-miR-4761-3p, hsa-miR-125b-5p, hsa-miR-153-3p, hsa-miR-4271, hsa-miR-6780b-5p, hsa-miR-15b-5p, hsa-miR-6845-3p, hsa-miR-1255b-5p, hsa-miR-335-5p, hsa-miR-3157-5p, hsa-miR-301a-3p, hsa-miR-7973, hsa-miR-216b-5p, hsa-miR-3616-5p, hsa-miR-4279, hsa-miR-6775-3p, hsa-miR-4638-5p, hsa-miR-650, hsa-miR-1915-3p, hsa-miR-4796-3p, hsa-miR-5590-5p, hsa-miR-143-5p, hsa-miR-6858-5p, hsa-miR-135a-5p, hsa-miR-190b-5p,
hsa-miR-1244, hsa-miR-205-5p, hsa-miR-5000-5p, hsa-miR-34c-5p, hsa-miR-6878-5p, hsa-miR-139-5p, hsa-miR-6786-3p, hsa-miR-6873-5p, hsa-miR-450a-2-3p, hsa-miR-762, hsa-miR-4469, hsa-miR-4691-5p, hsa-miR-6792-3p, hsa-miR-371b-3p, hsa-miR-4420, hsa-miR-526b-3p, hsa-miR-519d-3p, hsa-miR-6741-3p, hsa-miR-668-3p, hsa-miR-503-5p, hsa-miR-4667-3p, hsa-miR-181a-5p, hsa-miR-376c-3p, hsa-miR-195-5p, hsa-miR-6846-3p,
hsa-miR-3126-5p, hsa-miR-4446-3p, hsa-miR-573, hsa-miR-6875-5p, hsa-miR-6859-3p, hsa-miR-585-3p, hsa-miR-181c-5p, hsa-miR-6808-3p, hsa-miR-6849-3p, hsa-miR-6499-3p, hsa-miR-4448, hsa-miR-548ah-5p, hsa-miR-4261, hsa-miR-1307-3p, hsa-miR-154-3p, hsa-miR-26b-5p, hsa-miR-4430, hsa-miR-3666, hsa-miR-3192-5p, hsa-miR-520a-5p, hsa-miR-3135b, hsa-miR-4301, hsa-miR-29b-3p, hsa-miR-301b-3p, hsa-miR-196a-5p,
hsa-miR-26a-1-3p, hsa-miR-18a-5p, hsa-miR-126-3p, hsa-miR-6810-5p, hsa-miR-4643, hsa-miR-6512-3p, hsa-miR-3150a-3p, hsa-miR-4675, hsa-miR-6788-5p, hsa-miR-6883-3p, hsa-miR-519c-3p, hsa-miR-148a-3p, hsa-miR-4639-3p, hsa-miR-3180-5p, hsa-miR-660-3p, hsa-miR-6873-3p, hsa-miR-29c-3p, hsa-miR-513a-5p, hsa-miR-34b-5p, hsa-miR-24-3p, hsa-miR-2110, hsa-miR-15a-3p, hsa-miR-7976, hsa-miR-4768-3p, hsa-miR-124-3p,
hsa-miR-34a-3p, hsa-miR-93-5p, hsa-miR-17-5p, hsa-miR-6813-5p, hsa-miR-21-5p, hsa-miR-19a-3p, hsa-miR-192-5p, hsa-miR-20a-5p, hsa-miR-494-3p, hsa-miR-181b-3p, hsa-miR-4703-3p, hsa-miR-454-5p, hsa-miR-708-5p, hsa-miR-5193, hsa-miR-320a-3p, hsa-miR-3936, hsa-miR-181d-5p, hsa-miR-6734-3p, hsa-miR-1284, hsa-miR-34b-3p, hsa-miR-4721, hsa-miR-6791-3p, hsa-miR-106b-5p, hsa-miR-3681-3p, hsa-miR-98-5p,
hsa-miR-525-5p, hsa-miR-4695-3p, hsa-miR-34a-5p, hsa-let-7b-5p, hsa-miR-16-5p, hsa-miR-497-5p, hsa-miR-4741, hsa-miR-4498, hsa-miR-6085, hsa-miR-499b-3p, hsa-let-7a-5p, hsa-miR-514b-5p, hsa-miR-1200, hsa-miR-519b-3p, hsa-miR-498-5p, hsa-miR-106a-5p, hsa-miR-9-3p, hsa-miR-6829-3p, hsa-miR-4438, hsa-miR-630, hsa-miR-1470, hsa-miR-20b-5p, hsa-miR-199a-3p, hsa-miR-4723-3p, hsa-miR-215-5p,
hsa-miR-6769b-3p, hsa-miR-6763-5p, hsa-miR-24-2-5p, hsa-miR-5008-5p, hsa-miR-30b-5p, hsa-miR-15a-5p, hsa-miR-33b-5p, hsa-miR-451a, hsa-miR-6088, hsa-miR-1255a, hsa-miR-6731-5p, hsa-miR-182-5p, hsa-miR-122-5p, hsa-miR-103a-3p, hsa-miR-3652, hsa-miR-7845-5p, hsa-miR-449a, hsa-miR-429, hsa-miR-6773-3p, hsa-miR-29a-3p, hsa-miR-3183, hsa-miR-6789-3p, hsa-miR-6749-3p, hsa-miR-30c-1-3p, hsa-miR-181b-2-3p,
hsa-miR-30a-5p, hsa-miR-544b, hsa-miR-4514, hsa-miR-454-3p, hsa-miR-148b-3p, hsa-miR-1-3p, hsa-miR-132-3p, hsa-miR-378a-3p, hsa-miR-7111-3p
